CTD Gene-Disease Associations
Organism: Homo sapiens
Source: Harmonizome
Disease-gene interactions from manually curated literature

Polydactyly, Postaxial: GLI3
  Supernumerary digits located at the ulnar side of the hand (that is, on the side with the fifth finger). (Human Phenotype Ontology, HP_0001162)
Radial Ray Deficiency, X-Linked: RRDX
Acyl-CoA Dehydrogenase Family, Member 9, Deficiency of: ACAD9
EPILEPSY, FAMILIAL TEMPORAL LOBE, 3: FMTLE
Hypospadias 2, X-Linked: MAMLD1
Hypotrichosis And Recurrent Skin Vesicles: DSC3
ACTH Syndrome, Ectopic: POMC
Ciliary Dyskinesia, Primary, 12: RSPH9
Myosclerosis, Autosomal Recessive: COL6A2
Craniosynostosis, anal anomalies, and porokeratosis: RNU12
Adrenocortical Carcinoma, Hereditary: TP53, WT2
Charcot-Marie-Tooth disease, Type 4B1: MTMR2
  Charcot-Marie-Tooth disease, type 4B1 (CMT4B1) is a severe early-onset demyelinating CMT peripheral sensorimotor polyneuropathy. (Orphanet Rare Disease Ontology, Orphanet_99955)
Congenital Disorder Of Glycosylation, Type Im: DOLK
Alopecia, Neurologic Defects, and Endocrinopathy Syndrome: RBM28
Thrombocytopenia 4: CYCS
Spinocerebellar ataxia, autosomal recessive 5: ZNF592
Embolism and Thrombosis: PLAT, F2, F10
Triglyceride storage disease with impaired long-chain fatty acid oxidation: ABHD5
Thyroid Dyshormonogenesis 5: DUOXA2
HIGH DENSITY LIPOPROTEIN CHOLESTEROL LEVEL QUANTITATIVE TRAIT LOCUS 14: HDLCQ14
Ceroid lipofuscinosis, neuronal 8: CLN8
Hyperekplexia and Epilepsy: ARHGEF9
Late-Onset Retinal Degeneration: C1QTNF5
MYCOBACTERIUM TUBERCULOSIS, SUSCEPTIBILITY TO, 1: MTBS1
SPERMATOGENIC FAILURE 4: SYCP3
Pigmented Paravenous Chorioretinal Atrophy: CRB1
  Bilaterally symmetrical chorioretinal atrophy, with accumulation of bone corpuscle pigmentation along the retinal veins. (Human Phenotype Ontology, HP_0007903)
Candidiasis, Familial, 1: CANDF1
DEAFNESS, AUTOSOMAL RECESSIVE 84A: PTPRQ
Diffuse Cerebral Sclerosis of Schilder: POLG
Focal Dermal Hypoplasia: PORCN
  OMIM mapping confirmed by DO. [SN]. (Human Disease Ontology, DOID_2120)
